# dopamine

Organism: Homo sapiens
Source: DSigDB
Evidence: PubChem bioassay activity

Targets (8):
- TP53 (tumor protein p53): Potency 12.5893 uM
- FEN1 (flap structure-specific endonuclease 1): Potency 0.8437 uM
- EHMT2 (euchromatic histone lysine methyltransferase 2): Potency 8.9125 uM
- HIF1A (hypoxia inducible factor 1 subunit alpha): Potency 10.0 uM
- DRD1 (dopamine receptor D1): Potency 0.0517 uM; Potency 0.1 uM; Potency 0.2512 uM
- NFE2L2 (NFE2 like bZIP transcription factor 2): Potency 0.3758 uM; Ratio Potency (uM) 0.643034 uM
- TDP1 (tyrosyl-DNA phosphodiesterase 1): Potency 4.1095 uM; Potency 5.1735 uM
- MPHOSPH8 (M-phase phosphoprotein 8): Potency 1.0621 uM
